Organism: Saccharomyces cerevisiae S288C
Source: Gene Ontology annotations
Aspect: biological process
Evidence codes: IEA electronic annotation; RCA reviewed computational analysis

Genes annotated directly: involved in, IEA; RCA (4):
HEM1 HEM2 HEM3 HEM4

Further genes annotated to more specific terms (12):
AAC1, COX10, COX15, HEM12, HEM13, HEM14, HEM15, HEM25, MET1, MET8, YAH1, YMC1

GO term: tetrapyrrole biosynthetic process
The chemical reactions and pathways leading to the formation of tetrapyrroles, natural pigments containing four pyrrole rings joined by one-carbon units linking position 2 of one pyrrole ring to position 5 of the next.
Identifier: GO:0033014
Synonyms: tetrapyrrole anabolism; tetrapyrrole biosynthesis; tetrapyrrole formation; tetrapyrrole synthesis
Parent terms: is a biosynthetic process; is a tetrapyrrole metabolic process
Child terms with annotated genes: porphyrin-containing compound biosynthetic process (16)
